Organism: Homo sapiens
Source: miEAA, HMDD precursor

microRNAs (1):
hsa-mir-200c

microRNA set: Uterine Corpus Myxoid Leiomyosarcoma
